Transcription factor: LHX6 (LIM homeobox 6)
Species: Homo sapiens
Database: ChEA3 tissue library, adipose
Content: genes co-expressed with the factor in samples of this tissue

Co-expressed genes (300):
MMRN2, SHE, ESAM, PLVAP, RASIP1, DIPK2B, SCARF1, CDH5, PPP1R13B, NEURL1B, ARHGEF15, SPNS2, CLEC14A, RASA4, CCM2L, PECAM1, TIE1, GJA4, ADCY4, JAM2, ARAP3, CD34, HSPA12B, CBX7, SH2D3C,
FLI1, BCAM, AVPR2, OLFM1, ROBO4, GPRC5B, RAPGEF3, PDGFB, MFNG, PGM5, FGD5, SUN1, HLA-E, ARHGAP27, PKN3, PCDH1, S1PR1, TINAGL1, NEIL1, MEOX1, MLLT6, ALS2CL, USHBP1, TMEM273, PTPRB,
CD93, A2M, MAN2A2, EFNA1, BCL6B, ZBTB46, SOX7, RBPMS, JAG2, PDE2A, ITPKB, ERG, EXOC3L2, KIF26A, NOTCH4, AIF1L, SOX13, AC255361.1, RGL2, ITGB4, EMCN, IKBKB, PRKD2, RASL12, GPIHBP1,
CCDC88C, GIMAP1, DOC2B, KIAA1671, PTPN18, CYYR1, EPAS1, LFNG, ABLIM1, TNS2, NDRG2, LGI4, MEOX2, DCHS1, AQP1, RIPK3, EGFL8, VWF, SPARCL1, ZNF251, ANO1, POU6F1, MYO15B, LYL1, CD74,
RAMP2, GPR4, ECSCR, APLNR, WNT11, MT-ND2, LIMS2, MYCT1, NRROS, INHBB, ADGRG1, LMO2, DHH, GALNT16, EHD4, TDRD10, TRARG1, NRARP, MT-CO1, EPHB4, PLEKHA7, CEP68, BTNL9, TAMALIN, SYNPO,
NOD1, GIMAP8, GARRE1, LDB2, KLF2, FLT1, FOXO4, HOXB3, PCDH12, MTMR9LP, KANK3, PRELP, PIK3C2B, MCF2L, CPNE2, ACKR1, TACR1, CA4, PRKCH, PIK3R3, TAL1, RHOJ, PKP4, CD300LG, TNFRSF1B,
GIMAP6, ARHGAP17, SEMA3G, KLF8, ACCS, ANKRD29, HEY1, RNASE1, PARM1, HIP1, RASA4B, EGFL7, CCL14, STARD8, SOX18, CBFA2T3, STAT5B, MT-ND4, RASSF10, MYO1C, GIPC3, PNPLA7, GUCY1B1, PILRB, GDPD3,
PLD2, SEPTIN4, TMEM132C, C1orf115, CLDN5, EZH1, ICAM2, MAPT, TSPAN18, CIDEB, MAP3K11, LILRB5, ECE1, GSN, CTNND1, ADGRL4, TTLL3, SELP, CCL15-CCL14, ARRDC2, MCAM, RASSF3, TPPP, PHYKPL, RBM6,
GRK5, NLRP1, PLIN1, KL, RGS6, PDE9A, FHL5, CPXM2, SCN4B, NXF1, ARHGEF7, ENTREP1, GABBR1, NPIPB5, EEF2K, JMJD7-PLA2G4B, CAPN11, LHFPL6, TPO, SNX1, KLHL3, ZFP36L2, RAMP3, ASPNAT, SLC29A1,
KLF11, ZFP36L1, IQSEC1, VASH1, GDPD5, SOX17, DMTN, MAFB, HIP1R, ABLIM3, JAG1, TEK, ADGRF5, HHEX, CASKIN2, RERGL, FBXW4, MYO5C, EFHD1, DAB2IP, DOCK6, TNFRSF14, ANGPTL2, EFNB2, DLL1,
POGZ, NPIPB3, SORBS1, CHKB, ID1, PHF2, ABTB1, PLN, HID1, TNFSF12, PTPRM, CDKN1B, F8, ALDH2, NOL4L, HECTD3, GSE1, RENBP, MAGI1, KDR, ECRG4, SLC60A1, TSPAN15, F11R, N4BP2L1,
DENND4B, HLA-DPB1, LENG8, MKNK1, NDRG1, FUT1, ITIH5, AFAP1L2, AQP7, LAMA3, SEMA6A, PLCG1, FRY, LPAR6, CLU, SHROOM4, FAM124B, GDF10, LRRC70, LPCAT4, ST6GAL1, AFDN, RGS5, GABRE, LTBP4
